Organism: Homo sapiens
Source: DisGeNET, all sources
Class: Finding

Score 0.1 to 0.3 (20):
BMPR1B, COL10A1, SLC26A2, FGFR3, IHH, KMT2A, MYCN, ROR2, RAP1A, RAP1B, KDM6A, KMT2D, GDF5, FIG4, GMNN, IFT57, VAC14, TRPV4, EHMT1, MIR17HG

Disease: Short middle phalanx of finger
UMLS: C1846950
